cell fate specification
Drosophila melanogaster, Gene Ontology annotations

The cellular developmental process involved in cell fate commitment in which the cell is designated to follow a developmental path, unless they receive extrinsic cues that direct an alternative fate.

Identifier: GO:0001708
Parent terms: is a cellular developmental process; part of cell fate commitment
Child terms with annotated genes: ectodermal cell fate specification (1); mesodermal cell fate specification (5); epidermal cell fate specification (2); neuroblast fate specification (4); epithelial cell type specification, open tracheal system (9); muscle cell fate specification (7); myoblast fate specification (3); neuron fate specification (31); cell fate specification involved in pattern specification (8); cardiac cell fate specification (4)
Aspect: biological process
Evidence codes: IBA biological aspect of ancestor; IEA electronic annotation; IMP mutant phenotype; TAS traceable author statement

Genes annotated directly (19):
- BobA (Brother of Bearded A): involved in, IMP PMID:10603347
- Brd (Bearded): involved in, IMP PMID:10603347
- Delta (delta): involved in, TAS PMID:11735386
- dlg1 (discs large 1): involved in, IMP PMID:19948068
- E(spl)m2-BFM (Enhancer of split m2, Bearded family member): involved in, IMP PMID:10903170
- E(spl)m4-BFM (Enhancer of split m4, Bearded family member): involved in, IMP PMID:10603347
- E(spl)m6-BFM (Enhancer of split m6, Bearded family member): involved in, IMP PMID:10903170
- E(spl)malpha-BFM (Enhancer of split malpha, Bearded family member): involved in, IMP PMID:10603347
- esg (escargot): involved in, IMP PMID:18641633
- ftz (fushi tarazu): involved in, TAS PMID:12386929
- hkb (huckebein): involved in, TAS PMID:10512197
- melt (melted): involved in, IMP PMID:23989952
- rn (rotund): involved in, IMP PMID:24268416
- scrib (scribble): involved in, IMP PMID:19948068
- tj (traffic jam): involved in, IMP PMID:28542174
- tll (tailless): involved in, TAS PMID:10512197
- Tom (Twin of m4): involved in, IMP PMID:10603347
- wts (warts): involved in, IMP PMID:23989952
- yki (yorkie): involved in, IMP PMID:23989952

Genes annotated directly: involved in, IBA (12):
mid Apc2 H15 Apc org-1 bi byn Doc2 Doc3 hh ocm Doc1

Genes annotated directly: involved in, IEA (4):
- salm (spalt major)
- btl (breathless)
- htl (heartless)
- N (Notch)

Further genes annotated to more specific terms (53):
- abd-A (abdominal A)
- Actbeta (Activin-beta)
- amon (amontillado)
- Antp (Antennapedia)
- ara (araucan)
- arm (armadillo)
- bon (bonus)
- Cph (Chronophage)
- CycE (Cyclin E)
- dac (dachshund)
- daw (dawdle)
- dpp (decapentaplegic)
- Egfr (Epidermal growth factor receptor)
- exex (extra-extra)
- ey (eyeless)
- Fur2 (Furin 2)
- fz (frizzled)
- fz2 (frizzled 2)
- gbb (glass bottom boat)
- hpo (hippo)
- jeb (jelly belly)
- kibra (kibra)
- kn (knot)
- l(2)gl (lethal (2) giant larvae)
- Mad (Mothers against dpp)
- Mer (Merlin)
- msk (moleskin)
- myo (myoglianin)
- nkd (naked cuticle)
- numb (numb)
- oc (ocelliless)
- pcs (parcas)
- pnt (pointed)
- Ppt1 (Palmitoyl-protein thioesterase 1)
- put (punt)
- pyd (polychaetoid)
- pyr (pyramus)
- Ras85D (Ras oncogene at 85D)
- rho (rhomboid)
- robo2 (roundabout 2)
- sav (salvador)
- seq (sequoia)
- simj (simjang)
- Smox (Smad on X)
- ths (thisbe)
- tkv (thickveins)
- tld (tolloid)
- ttk (tramtrack)
- tup (tailup)
- twi (twist)
- Ubx (Ultrabithorax)
- vn (vein)
- wg (wingless)
